Organism: Homo sapiens
Source: miEAA, NPInter precursor

microRNAs (7):
- hsa-mir-107
- hsa-mir-148a
- hsa-mir-148b
- hsa-mir-30c-1
- hsa-mir-320a
- hsa-mir-6807
- hsa-mir-6838

microRNA set: UBP1
